# positive regulation of leukocyte apoptotic process (GO:2000108)

Organism: Mus musculus
Source: miEAA, GO Annotations indirect mature

microRNAs (13):
- mmu-miR-137-3p
- mmu-miR-15a-5p
- mmu-miR-541-5p
- mmu-miR-149-5p
- mmu-miR-17-5p
- mmu-miR-758-3p
- mmu-miR-128-3p
- mmu-miR-301b-3p
- mmu-miR-103-3p
- mmu-miR-24-3p
- mmu-miR-223-3p
- mmu-miR-34b-5p
- mmu-miR-9-5p
